Therapeutic Target Database, successful target

Drugs by highest clinical status
Approved: Nisoldipine (blocker); Nicardipine (blocker); Felodipine (blocker); Nimodipine (blocker); Bepridil (modulator); Isradipine (modulator); Clevidipine butyrate (modulator)
Phase 3: DIPROTEVERINE HYDROCHLORIDE (antagonist)
Phase 2: S-2150 (modulator); Arverapamil (modulator); Nexopamil (blocker); HBI-3000 (blocker); ATI-2042 (agonist)
Phase 1: Elpetrigine (blocker); DSP-0565 (modulator); Tetrandrine (antagonist); CM2489 (modulator); YM-16151-4 (modulator)
Discontinued in Preregistration: Monatepil maleate (modulator); Palonidipine hydrochloride (modulator); AE-0047 (modulator); Semotiadil (blocker)
Discontinued in Phase 3: Anipamil (modulator); S-12968 (blocker); ELGODIPINE HYDROCHLORIDE (agonist)
Discontinued in Phase 2: CD-349 (modulator); AM336 (modulator); TAMOLARIZINE HYDROCHLORIDE (blocker); Dopropidil (modulator); S-312-d (blocker); Lifarizine (blocker); FLOSATIDIL (antagonist); BRL-32872A (modulator); Levosemotiadil (modulator)
Discontinued in Phase 1: CEREBROCRAST (inhibitor); SM-6586 (antagonist); KT-362 (modulator); IGANIDIPINE HYDROCHLORIDE (blocker); CERM-11956 (antagonist); NP-252 (blocker); SR-33805 (modulator)
Preclinical: Rycals (modulator)
Terminated: Naltiazem hydrochloride (blocker); NS-638 (modulator); Siratiazem (modulator); SQ-33351 (modulator); AHR-16462B (modulator); AJ-3941 (modulator); ZM-224832 (modulator); SB-206284A (modulator); Pranidipine (modulator); UK-51656 (modulator); RS-93522 (blocker); NS-696 (modulator); Darodipine (modulator); CD-832 (modulator); DHP-218 (modulator); SIM-6080 (blocker); RWJ-22108 (modulator); Clentiazem (modulator); LAS-30538 (modulator); Z-6568 (modulator); NS-649 (modulator); SKF-96365 (modulator); SDZ-249482 (modulator); VUF-8929 (modulator); NNC-09-0026 (modulator); RWJ-37868 (modulator); E-2050 (modulator); Emopamil (modulator); SB-237376 (modulator); AHR-16303B (modulator)
Investigative: BELFOSDIL (modulator); leualacin (modulator); AGN-190744 (modulator); CD-832.HCL (modulator); TELUDIPINE HYDROCHLORIDE (blocker); SR-33805A (modulator)


Target: Calcium channel unspecific (CaC)
